Disease: autosomal recessive spinocerebellar ataxia 23
Species: Xenopus tropicalis
Database: Alliance of Genome Resources disease annotations
Description: An autosomal recessive cerebellar ataxia characterized by epilepsy, intellectual disability, and gait ataxia that has material basis in homozygous or compound heterozygous mutation in the TDP2 gene on chromosome 6p22.3.
Identifier: DOID:0111613
Synonyms: autosomal recessive cerebellar ataxia-epilepsy-intellectual disability syndrome due to TUD deficiency; SCAR23
Parent terms: is a autosomal recessive cerebellar ataxia
Evidence codes: IEA electronic annotation

Associated genes (1):
- tdp2 (tyrosyl-DNA phosphodiesterase 2): implicated via orthology, IEA based on TDP2 (Hsa)
